Organism: Mus musculus
Source: Alliance of Genome Resources curated wild-type expression
Aspect: anatomical structure

Genes expressed here (1):
- Krit1 (KRIT1, ankyrin repeat containing): (TS28, RNA in situ) PMID:12204286

Further genes annotated to more specific terms (2):
Fzd2, Efemp2

Structure: esophagus wall
Identifier: EMAPA:35326
Parent terms: part of esophagus
Child terms with annotated genes: esophagus submucosa (2)
